# hypothalamus cell differentiation

Organism: Danio rerio
Source: ZFIN single-gene phenotypes, by affected structure or process
Aspect: biological process

The differentiation of cells that will contribute to the structure and function of the hypothalamus.

Genes whose perturbation gives this phenotype (3):
- arnt2 (aryl hydrocarbon receptor nuclear translocator 2): (process quality) arnt2<m1055/m1055> ZDB-PUB-090302-11
- lef1 (lymphoid enhancer binding factor 1): (disrupted) WT + MO2-lef1 ZDB-PUB-061020-59
- sim1a (SIM bHLH transcription factor 1a): (process quality) WT + MO2-sim1a ZDB-PUB-090302-11

Further genes annotated to more specific terms (3):
- cars2 (cysteinyl-tRNA synthetase 2, mitochondrial)
- lgr4 (leucine rich repeat containing G protein-coupled receptor 4)
- igsf10 (immunoglobulin superfamily, member 10)

Identifier: GO:0021979
Parent terms: is a cell differentiation; part of hypothalamus development
Child terms with annotated genes: hypothalamus gonadotrophin-releasing hormone neuron differentiation (3)
